Gene list: OE33
Species: Homo sapiens
Database: Harmonizome dataset DepMap CRISPR Gene Dependency
Link: https://depmap.org/portal/cell_line/ACH-000383
Set type: cell line
Association: gene-cell line associations by sensitivity of cell line to gene knockdown
Measurement: relative cell proliferation

Genes (601):
MDFIC, KRT36, SYNRG, C17orf78, KRT33B, KCND2, SOCS7, KRTAP16-1, KRT37, KRTAP29-1, KLHL10, KRT19, PIP4K2B, KRT13, KRT32, EZR, HERC4, KRTAP9-8, ANKRD7, ANKIB1, SFRP4, KRT34, IMMP2L, JUP, KRT9,
KRT35, GRB7, FKBP10, KRTAP9-9, ORMDL3, KRT15, FBXO47, PROSER1, ARL5C, CYRIB, MET, SLC12A7, CSF3, SORD, ARHGAP23, OR13C9, PNMT, CNPY4, PLXDC1, PCGF2, IKZF3, FBXL20, NEUROD2, TCAP, GSDMB,
LRRC3C, WNT5A, GAST, PPP1R1B, KRT18, TRAPPC14, CAPZA2, LASP1, STAC2, PLEK2, OR6N2, PTPN3, RECQL, EHF, IFT22, P3H4, ACTL8, GPR179, PLOD3, ARPP21, ST6GAL1, CAV2, HSPB8, SLK, CACNB1,
SPACDR, CTNS, MIEN1, MLLT6, OR10J1, NRXN1, TP53I3, PPP1R9A, GARIN6, LYLDT1, TNFSF13, ACTL6B, NT5C3B, PRKAR2B, AGO2, SLC67A1, SLC4A10, KRTAP17-1, SLC1A5, SPG11, DCBLD1, PGAP3, KRT31, SCYL2, DUSP14,
ANKFY1, AP3D1, DNAJC21, CACFD1, OR51B4, IKZF2, TULP2, MORN5, LHX5, UFSP1, OR56A1, MBLAC1, WDR20, SPANXB1, PARD3B, SLC12A9, NELL1, SPMAP1, STARD3, SLC41A1, GLYR1, SLC26A5, KRT14, TMEM107, ZIC3,
RPS6KB2, TMTC2, ARIH2, GAB1, CCL7, ZBTB49, GSDMA, ACSM2B, CX3CR1, MOXD1, OR10G7, DCHS1, PVRIG, OR56A3, CHST14, SAP25, TCF7L2, OR4F15, TUBA3E, CYTL1, ADGRL1, AADAC, USP6NL, CRELD2, CAV1,
IL31, ZBTB26, F2RL1, SERPINE1, CCDC32, CDH1, NLRC4, KLHL11, ZKSCAN5, C19orf33, SLC7A6, LRCH4, KIFC1, NGF, MLC1, LUC7L, MME, CERT1, CHI3L2, OR52K2, ZNF433, MAP2K3, SGPP2, TOLLIP, TRMT13,
SLC26A8, RASL10B, MON1B, KRT10, SYNJ2BP, GLB1L, ABI1, MGMT, UBTD1, PRR16, KLHL24, MPST, TENT5C, RNF14, GRHL2, OR2G2, KRTAP9-6, ERI3, PLCB3, ZPBP2, EOLA1, CELF3, PKNOX1, OR10R2, KCNT2,
KCNB2, OR52E2, GPSM3, GRHL3, TNFRSF10C, ACP4, CABP2, OR10A5, OSBPL2, SYNC, SUSD6, GSN, NYAP1, SCN11A, CIB3, LIN7A, CCL5, CCDC120, TRAF3, DNAJB4, HAP1, CASTOR2, LGI3, METRN, PHACTR2,
CIPC, DIAPH1, GNB2, OR52A1, PPP1R3A, INSL5, OR52N4, CD53, OR10H4, RELCH, SPATA13, PARVG, OR5H6, RABGAP1L, OR10H3, IRGM, PCDHGC5, C17orf75, MAGI2, TTBK2, SH3D19, RBM47, ZNF789, PRAP1, TMEM128,
C16orf96, TNFRSF11A, MECP2, SEMA3C, OR2M5, DNAAF8, VPS8, SMIM8, B4GALT4, IL19, OR6Y1, ANKHD1, PF4V1, TMEM161A, HAL, OR5AC2, CDK5R1, IRF2BP2, IFRD1, TP53BP2, PSG11, IFT140, HSPA13, PCGF5, PLEC,
TCFL5, TAB3, GAL3ST4, OR6A2, CIMAP1A, BNC1, MGARP, OR4K14, ITCH, SPEF2, DLG3, N4BP1, TSSK4, NCKIPSD, CCL24, CFC1B, KRT81, TESPA1, MOGAT3, HAO2, BAZ1A, SRPX, HNF1B, SPEM2, COLGALT1,
BCL2L10, TMC3, LCN12, ZMYND11, CSNK1G2, RAB35, RGS16, DENND4C, KRT33A, ARSG, HCAR1, PDHB, KRTAP20-2, CH25H, OR8K1, PARD6B, SLC2A10, LRRFIP1, TNFSF11, OR51F2, CFC1, SLC22A3, FN3K, PCDHB3, ZSWIM4,
MARF1, FCHO2, SYT12, PRDX3, RXFP3, GNG3, ZNRF2, PROK1, SPSB2, AP2A2, ARHGDIB, JUNB, COL28A1, OR5L2, ADGRL4, MCCC1, SPTLC2, LRRIQ3, KRTAP3-1, VWC2L, NEURL2, WRNIP1, CXCL17, CALR3, PARD3,
PTCHD4, MOB2, CAPZA1, KCNQ2, VSTM4, BPHL, CCDC150, PLPPR4, YY1AP1, ZNF443, TMEM178A, RAP1A, SOWAHB, CPT1C, CD2, TAL1, PLA2G1B, ROPN1B, TCEAL9, TBC1D22A, GRTP1, HDGFL2, OR8U1, TMED3, SYNGAP1,
RALGPS2, C8G, LINGO3, CSF1, STX7, PTPN1, CCL17, MTHFR, ACAP2, FAM120AOS, SLC2A13, SEC14L5, ANXA10, KPTN, IQCF2, AP1AR, FSHR, SULT1B1, OR52J3, GNAT1, CISD3, CD52, RSPH3, EIPR1, SELL,
AHNAK, ATG4C, SRCIN1, DNAJB6, MFAP4, LEPROTL1, AHSG, MPHOSPH6, PNPLA1, SCAF8, NR5A1, SMCO1, TSTD1, PLEKHO1, DNASE1, SLC25A22, COMP, CHRFAM7A, SCYL3, SNCA, KRTAP21-2, SLC9A2, OR6N1, ZNF70, VTA1,
COL9A1, TMEM216, EXTL2, HEPACAM2, ANKRD52, GNPDA2, CDH18, ARL10, TMPRSS11D, PTPRK, KRTAP13-3, GABRB2, NEBL, CCDC117, KLHL22, DAB1, RALBP1, CFAP47, ARF6, GFRA1, PRKCI, BARHL2, TDRD7, CYP20A1, PLEKHF2,
CNOT6, KCNJ2, ZNF506, OR6Q1, ID1, GPBP1L1, CHAD, IGDCC3, PHTF1, ZNF559, RAB11B, MED16, NAT16, KCNMB2, WFDC1, IDI1, PRR19, IFNB1, PCDHB5, SLC29A2, SLC26A7, SLC25A45, ISLR2, SLC6A16, TTC7A,
TNKS2, OR5D16, TRIB3, TEAD1, ADCK1, ADAP1, FAT4, ALLC, MED23, SOCS5, CHST9, PMEPA1, HPRT1, S1PR2, NNMT, SPO11, EDN2, TGFBRAP1, PRXL2A, OR52A5, TMSB10, KLHL30, NPEPPS, JAG1, WNT6,
SOX3, RPUSD1, XKR9, ARHGAP17, HIBCH, OR13J1, POU5F2, BST2, ALKAL2, RFX4, PARP6, RECQL5, NAALADL2, XPNPEP1, FADD, CALY, HCAR2, NOMO1, ARHGEF19, NDST4, LRRC7, REG3A, FERMT3, DND1, SLC5A8,
PLB1, PTGES3, TRIM13, THAP7, TRIP6, AP1M2, S100A5, WBP1L, BST1, OR13C5, EPS8, CACNA1D, FOXC2, NCDN, EVC2, MBD4, ABCA10, SLIT1, CELSR1, TRIM68, JSRP1, HCRTR1, SLC7A5, TYSND1, GOLGA4,
SCUBE1, VPS26A, S100A11, PCDHGB1, FAM43A, OR7C1, C1orf87, ARMC9, OR8H3, P2RY11, RDM1, TSPYL5, PIAS3, KANK1, GSDMC, BMP1, SLC45A4, HSBP1, SGIP1, MEFV, SEMA5B, PDHA1, TPSD1, CYTH2, CDKL4,
SAA4, RNF151, DHRS7B, VPS4B, ISM2, LYSMD1, C4BPA, TRIM69, GRB14, NCAN, CPLX2, CACNA2D1, SDS, NOXO1, TIMD4, TFAP2E, GABRA5, MTRF1, ERBB2, CEP63, STOML3, ADIRF, VPS4A, MEIOB, POMC,
LRRTM3
